Organism: Escherichia coli K-12
Source: Gene Ontology annotations
Aspect: biological process
Evidence codes: IBA biological aspect of ancestor; IDA direct assay; IEA electronic annotation; IEP expression pattern; IMP mutant phenotype

Genes annotated directly (9):
- rcsB (DNA-binding transcriptional activator RcsB): involved in, IDA PMID:20189963
- gadE (DNA-binding transcriptional activator GadE): involved in, IDA PMID:20189963
- clcA (chloride:H(+) antiporter ClcA): involved in, IDA PMID:12384697; IBA
- hdeB (periplasmic acid stress chaperone HdeB): involved in, IEA
- cadB (lysine:cadaverine antiporter): involved in, IEP PMID:14982633
- adiC (arginine:agmatine antiporter): involved in, IMP PMID:12867448
- hdeA (periplasmic acid stress chaperone HdeA): acts upstream of or within, IMP PMID:10623550 | involved in, IEA
- dctR (putative DNA-binding transcriptional regulator DctR): acts upstream of or within, IMP PMID:17259322
- lfgB (CP4-57 prophage protease): acts upstream of or within, IDA PMID:38206055

Complexes and other annotated entities (1):
- gadE-rcsB DNA-binding transcription factor complex: involved in, IDA PMID:20189963

GO term: cellular stress response to acidic pH
Any process that results in a change in state or activity of a cell (in terms of movement, secretion, enzyme production, gene expression, etc.) as a result of a disturbance in the homeostasis of organismal or cellular pH (with pH < 7). pH is a measure of the acidity or basicity of an aqueous solution.
Identifier: GO:1990451
Parent terms: is a cellular response to chemical stress; is a cellular response to acidic pH
